Phenotype: abnormal vertebral arch morphology
Species: Mus musculus
Database: Mouse Genome Informatics, Mammalian Phenotype annotations of single-gene genotypes
Description: any structural anomaly of the dorsal bony and/or cartilaginous part of a vertebra, consisting of a pair of pedicles, a pair of laminae, and seven processes (four articular processes, two transverse processes, and one spinous process)
Identifier: MP:0004599
Synonyms: abnormal dorsal arch morphology; abnormal neural arch morphology
Parent terms: is a abnormal vertebrae morphology
Child terms with annotated genes: abnormal vertebral transverse process morphology (15); abnormal vertebral spinous process morphology (15); abnormal vertebral articular process morphology (2); absent vertebral arch (7); abnormal vertebral pedicle morphology (12); abnormal vertebral lamina morphology (4); fusion of vertebral arches (65); abnormal vertebral arch development (28)

Genes whose perturbation gives this phenotype (98):
- Aff3 (AF4/FMR2 family, member 3): Aff3<tm1a(EUCOMM)Wtsi>/Aff3<tm1a(EUCOMM)Wtsi>; Aff3<tm1a(EUCOMM)Wtsi>/Aff3<+>
- Agpat2 (1-acylglycerol-3-phosphate O-acyltransferase 2): Agpat2<em1(IMPC)Ccpcz>/Agpat2<+>
- Amelx (amelogenin, X-linked): Amelx<em1(IMPC)Ccpcz>/Amelx<+>
- Ap4e1 (adaptor-related protein complex AP-4, epsilon 1): Ap4e1<tm1b(KOMP)Wtsi>/Ap4e1<tm1b(KOMP)Wtsi>
- Arid5b (AT-rich interaction domain 5B): Arid5b<Gt(ROSA)75Sor>/Arid5b<Gt(ROSA)75Sor> PMID:17143286
- B9d2 (B9 protein domain 2): B9d2<tm1a(EUCOMM)Wtsi>/B9d2<tm1a(EUCOMM)Wtsi>
- Bmi1 (Bmi1 proto-oncogene, polycomb ring finger): Bmi1<tm1Brn>/Bmi1<tm1Brn> PMID:7926765
- Bmper (BMP-binding endothelial regulator): Bmper<tm1Emdr>/Bmper<tm1Emdr> PMID:18789316
- Brd2 (bromodomain containing 2): Brd2<em1(IMPC)Wtsi>/Brd2<em1(IMPC)Wtsi>; Brd2<em1(IMPC)Wtsi>/Brd2<+>
- Brinp3 (bone morphogenetic protein/retinoic acid inducible neural specific 3): Brinp3<em1(IMPC)Ccpcz>/Brinp3<em1(IMPC)Ccpcz>
- Btbd3 (BTB domain containing 3): Btbd3<tm1b(EUCOMM)Hmgu>/Btbd3<tm1b(EUCOMM)Hmgu>
- C9orf72 (C9orf72, member of C9orf72-SMCR8 complex): C9orf72<tm1.1(KOMP)Mbp>/C9orf72<tm1.1(KOMP)Mbp>
- Calb1 (calbindin 1): Calb1<em1(IMPC)Ccpcz>/Calb1<em1(IMPC)Ccpcz>
- Cdx1 (caudal type homeobox 1): Cdx1<tm1Pgr>/Cdx1<tm1Pgr> PMID:14660544; Cdx1<tm1Lhn>/Cdx1<tm1Pgr> PMID:14660544; Cdx1<tm2Lhn>/Cdx1<+> PMID:17537796; 3 more
- Cer1 (cerberus 1, DAN family BMP antagonist): Cer1<em1(IMPC)Ccpcz>/Cer1<em1(IMPC)Ccpcz>
- Cert1 (ceramide transporter 1): Cert1<tm1a(KOMP)Wtsi>/Cert1<tm1a(KOMP)Wtsi>
- Chst11 (carbohydrate sulfotransferase 11): Chst11<Gt(PT-1)1Wran>/Chst11<Gt(PT-1)1Wran> PMID:16079159
- Cluh (clustered mitochondria homolog): Cluh<em1(IMPC)Ccpcz>/Cluh<+>
- Coa6 (cytochrome c oxidase assembly factor 6): Coa6<em1(IMPC)Ccpcz>/Coa6<+>
- Col2a1 (collagen, type II, alpha 1): Col2a1<tm1Prc>/Col2a1<tm1Prc> PMID:7590256
- Crim1 (cysteine rich transmembrane BMP regulator 1): Crim1<em1(IMPC)Wtsi>/Crim1<em1(IMPC)Wtsi>
- Cul9 (cullin 9): Cul9<em1(IMPC)Ccpcz>/Cul9<em1(IMPC)Ccpcz>
- Dcaf15 (DDB1 and CUL4 associated factor 15): Dcaf15<tm1a(EUCOMM)Hmgu>/Dcaf15<tm1a(EUCOMM)Hmgu>
- Dcbld2 (discoidin, CUB and LCCL domain containing 2): Dcbld2<tm1a(KOMP)Wtsi>/Dcbld2<tm1a(KOMP)Wtsi>
- Dele1 (DAP3 binding cell death enhancer 1): Dele1<em2(IMPC)Ccpcz>/Dele1<em2(IMPC)Ccpcz>
- Dll3 (delta like canonical Notch ligand 3): Dll3<tm1Rbe>/Dll3<tm1Rbe> PMID:11923214
- Duoxa2 (dual oxidase maturation factor 2): Duoxa2<tm1b(KOMP)Wtsi>/Duoxa2<tm1b(KOMP)Wtsi>
- Epc2 (enhancer of polycomb homolog 2): Epc2<tm1a(EUCOMM)Wtsi>/Epc2<+>
- Epcip (exosomal polycystin 1 interacting protein): Epcip<tm1a(EUCOMM)Wtsi>/Epcip<tm1a(EUCOMM)Wtsi>
- Fbn2 (fibrillin 2): Fbn2<em1(IMPC)Rbrc>/Fbn2<em1(IMPC)Rbrc>
- Fbxo25 (F-box protein 25): Fbxo25<em1(IMPC)Ccpcz>/Fbxo25<em1(IMPC)Ccpcz>
- Fgf20 (fibroblast growth factor 20): Fgf20<em1(IMPC)Ccpcz>/Fgf20<em1(IMPC)Ccpcz>
- Fgf9 (fibroblast growth factor 9): Fgf9<Eks>/Fgf9<Eks> PMID:12140681
- Fkbp8 (FK506 binding protein 8): Fkbp8<tm1Kei>/Fkbp8<tm1Kei> PMID:18459960
- Fosl2 (fos-like antigen 2): Fosl2<tm1Wag>/Fosl2<tm1Wag> PMID:15509771
- Foxc1 (forkhead box C1): Foxc1<tm1Blh>/Foxc1<tm1Blh> PMID:9635428; Foxc1<ch>/Foxc1<ch>
- Foxc2 (forkhead box C2): Foxc2<tm1Miu>/Foxc2<tm1Miu> PMID:10364424; Foxc2<tm1Blh>/Foxc2<tm1Blh> PMID:9106663
- Gal3st1 (galactose-3-O-sulfotransferase 1): Gal3st1<em1(IMPC)Rbrc>/Gal3st1<em1(IMPC)Rbrc>
- Gldc (glycine decarboxylase): Gldc<tm1a(EUCOMM)Wtsi>/Gldc<+>
- Glg1 (golgi apparatus protein 1): Glg1<tm1a(KOMP)Wtsi>/Glg1<+>
- Gli3 (GLI-Kruppel family member GLI3): Gli3<Xt-J>/Gli3<Xt-J> PMID:9006072
- H13 (histocompatibility 13): H13<tm1b(KOMP)Wtsi>/H13<tm1b(KOMP)Wtsi>
- Hcar1 (hydrocarboxylic acid receptor 1): Hcar1<em1(IMPC)Ccpcz>/Hcar1<em1(IMPC)Ccpcz>
- Hes7 (hes family bHLH transcription factor 7): Hes7<tm1Kag>/Hes7<tm1Kag> PMID:11641270
- Hoxb2 (homeobox B2): Hoxb2<tm1Mrc>/Hoxb2<tm1Mrc> PMID:9012503
- Itgb1bp1 (integrin beta 1 binding protein 1): Itgb1bp1<tm1Ref>/Itgb1bp1<tm1Ref> PMID:17567669
- Kera (keratocan): Kera<em1(IMPC)Wtsi>/Kera<em1(IMPC)Wtsi>
- Kmt2a (lysine (K)-specific methyltransferase 2A): Kmt2a<tm1Vss>/Kmt2a<+> PMID:11536426
- Lrig3 (leucine-rich repeats and immunoglobulin-like domains 3): Lrig3<em1(IMPC)Ccpcz>/Lrig3<em1(IMPC)Ccpcz>
- Lrp6 (low density lipoprotein receptor-related protein 6): Lrp6<rs>/Lrp6<rs> PMID:15469977
- Ltap1 (lipid transport auxiliary protein 1): 4933434E20Rik<tm1a(EUCOMM)Wtsi>/4933434E20Rik<tm1a(EUCOMM)Wtsi>
- Marveld3 (MARVEL (membrane-associating) domain containing 3): Marveld3<em1(IMPC)Ccpcz>/Marveld3<em1(IMPC)Ccpcz>
- Mesp2 (mesoderm posterior 2): Mesp2<tm5(Notch1)Ysa>/Mesp2<tm5(Notch1)Ysa> PMID:10932180
- Mex3b (mex3 RNA binding family member B): Mex3b<tm1b(KOMP)Wtsi>/Mex3b<tm1b(KOMP)Wtsi>
- Mir129-2 (microRNA 129-2): Mir129-2<em1(IMPC)Kmpc>/Mir129-2<em1(IMPC)Kmpc>
- Morc2a (microrchidia 2A): Morc2a<em1(IMPC)Wtsi>/Morc2a<em1(IMPC)Wtsi>
- Nfe2 (nuclear factor, erythroid derived 2): Nfe2<em1(IMPC)Ccpcz>/Nfe2<+>
- Nkx3-2 (NK3 homeobox 2): Nkx3-2<tm1.1Tlu>/Nkx3-2<tm1.1Tlu> PMID:10572046; Nkx3-2<tm1Tno>/Nkx3-2<tm1Tno> PMID:10886375; Nkx3-2<tm1Tlu>/Nkx3-2<tm1Tlu> PMID:10572046
- Nog (noggin): Nog<tm1Amc>/Nog<tm1Amc> PMID:16712836
- Pld5 (phospholipase D family member 5): Pld5<tm1b(KOMP)Wtsi>/Pld5<tm1b(KOMP)Wtsi>
- Prss48 (serine protease 48): Prss48<em1(IMPC)Ccpcz>/Prss48<em1(IMPC)Ccpcz>
- Ralb (Ras like proto-oncogene B): Ralb<tm1a(EUCOMM)Wtsi>/Ralb<tm1a(EUCOMM)Wtsi>
- Rarb (retinoic acid receptor, beta): Rarb<tm1Mma>/Rarb<tm1Mma> PMID:9240560
- Rf (rib fusion): Rf/Rf<+>
- Rpgrip1l (Rpgrip1-like): Rpgrip1l<tm1a(EUCOMM)Wtsi>/Rpgrip1l<tm1a(EUCOMM)Wtsi>
- Rpl38 (ribosomal protein L38): Rpl38<Rbt>/Rpl38<+> PMID:8995757
- Rps7 (ribosomal protein S7): Rps7<Mtu>/Rps7<+> PMID:23382688; Rps7<Zma>/Rps7<+> PMID:23382688
- Runx2 (runt related transcription factor 2): Runx2<em1(IMPC)Rbrc>/Runx2<+>
- Selenok (selenoprotein K): Selenok<tm1b(EUCOMM)Wtsi>/Selenok<tm1b(EUCOMM)Wtsi>
- Sgpl1 (sphingosine phosphate lyase 1): Sgpl1<Gt(ROSA)78Sor>/Sgpl1<Gt(ROSA)78Sor> PMID:17143286
- Sh2d5 (SH2 domain containing 5): Sh2d5<tm1a(EUCOMM)Wtsi>/Sh2d5<tm1a(EUCOMM)Wtsi>
- Sh3pxd2a (SH3 and PX domains 2A): Sh3pxd2a<tm1b(EUCOMM)Wtsi>/Sh3pxd2a<tm1b(EUCOMM)Wtsi>
- Skida1 (SKI/DACH domain containing 1): Skida1<tm1(KOMP)Wtsi>/Skida1<+>
- Slc25a30 (solute carrier family 25, member 30): Slc25a30<tm1a(EUCOMM)Wtsi>/Slc25a30<tm1a(EUCOMM)Wtsi>
- sno (snubnose): sno/sno PMID:782223
- Spopl (speckle-type BTB/POZ protein-like): Spopl<tm1a(EUCOMM)Wtsi>/Spopl<tm1a(EUCOMM)Wtsi>
- Spred1 (sprouty protein with EVH-1 domain 1, related sequence): Spred1<em1(IMPC)Ccpcz>/Spred1<em1(IMPC)Ccpcz>
- Spry2 (sprouty RTK signaling antagonist 2): Spry2<tm1.1Mrt>/Spry2<tm1.1Mrt> PMID:34423857
- Stk26 (serine/threonine kinase 26): Stk26<tm1b(EUCOMM)Hmgu>/Stk26<tm1b(EUCOMM)Hmgu>
- Tacc3 (transforming, acidic coiled-coil containing protein 3): Tacc3<tm1Tno>/Tacc3<tm1Tno> PMID:17359303
- Tbx1 (T-box 1): Tbx1<tm1(Fgf8)Vite>/Tbx1<+> PMID:16696966
- Tbx15 (T-box 15): Tbx15<de-H>/Tbx15<de-H> PMID:15728667
- Tbx18 (T-box18): Tbx18<tm1Akis>/Tbx18<tm1Akis> PMID:15155583; Tbx18<tm1.1Akis>/Tbx18<tm1.1Akis> PMID:15155583
- Tent4a (terminal nucleotidyltransferase 4A): Tent4a<tm1b(EUCOMM)Hmgu>/Tent4a<tm1b(EUCOMM)Hmgu>
- Trabd2b (TraB domain containing 2B): Trabd2b<em2(IMPC)Ccpcz>/Trabd2b<em2(IMPC)Ccpcz>
- Tram2 (translocating chain-associating membrane protein 2): Tram2<tm1a(KOMP)Wtsi>/Tram2<tm1a(KOMP)Wtsi>
- Trim9 (tripartite motif-containing 9): Trim9<em1(IMPC)Ccpcz>/Trim9<em1(IMPC)Ccpcz>
- Tshz1 (teashirt zinc finger family member 1): Tshz1<tm1Core>/Tshz1<tm1Core> PMID:17586487
- Twist1 (twist basic helix-loop-helix transcription factor 1): Twist1<em1(IMPC)Rbrc>/Twist1<+>
- Twsg1 (twisted gastrulation BMP signaling modulator 1): Twsg1<tm1.1Mboc>/Twsg1<tm1.1Mboc> PMID:15013800
- Vangl2 (VANGL planar cell polarity 2): Vangl2<Lp>/Vangl2<Lp> PMID:13435227
- Vps53 (VPS53 GARP complex subunit): Vps53<tm1a(KOMP)Wtsi>/Vps53<+>
- Wdtc1 (WD and tetratricopeptide repeats 1): Wdtc1<tm1a(KOMP)Wtsi>/Wdtc1<tm1a(KOMP)Wtsi>
- Wnt3a (WNT family member 3A): Wnt3a<em1(IMPC)Ccpcz>/Wnt3a<+>
- Xrcc5 (X-ray repair complementing 5): Xrcc5<em1(IMPC)Ccpcz>/Xrcc5<em1(IMPC)Ccpcz>
- Zfhx2 (zinc finger homeobox 2): Zfhx2<em1(IMPC)Rbrc>/Zfhx2<em1(IMPC)Rbrc>
- Zfp950 (zinc finger protein 950): Zfp950<Gt(ROSA)76Sor>/Zfp950<Gt(ROSA)76Sor> PMID:17143286
- Zic2 (zinc finger protein of the cerebellum 2): Zic2<tm1Jaru>/Zic2<tm1Jaru> PMID:10677508

Further genes annotated to more specific terms (84):
T Mybphl Evc Wbp11 Slc25a4 Jsr Pdgfc Tent5c Suz12 Kat14 Lasp1 Tulp3 Cog6 Pdzk1 Slc20a2 Lrig1 Myo9a Myf5 Scube3 Trim45 Arpc1b Rai1 Lmx1a Rala Col4a2
Npat Pax1 Rlim Pals2 Rara Apaf1 1700067K01Rik Xndc1 Chtop Mdfi Hgs Ripply2 Nsun2 Prrc2b Ube2g1 Adamts3 Ssr2 Pofut1 Psph Rarg Fut8 Mecom Wac Bmp4 Psen1
Hvf Capza2 Cilk1 Stard5 Dnase1l2 Rundc1 Pip4k2b Trpm6 Cirsr Traf4 Acp2 Grhl3 Gt(ROSA)26Sor kkt Pkd1 Uncx Rab23 Otud7b Setd5 Col12a1 Tcf7l2 Hoxd10 mea Cbx5 Tbx6
Bmp5 Cep57 Polb Wdr37 Tgfb2 Gas2l2 Gm5544 Dnm3os Chrd
